clcn2
Homo sapiens, Harmonizome dataset GeneRIF Biological Term Annotations

chloride channel, voltage-sensitive 2. This gene encodes a voltage-gated chloride channel. The encoded protein is a transmembrane protein that maintains chloride ion homeostasis in various cells. Defects in this gene may be a cause of certain epilepsies. Four transcript variants encoding different isoforms have been found for this gene. [provided by RefSeq, Mar 2012] (NCBI Entrez Gene Database, 1181)

Set type: biological term
Association: gene-biological term associations from literature-supported statements describing functions of genes
Measurement: association by literature curation

Genes (2):
CLCN2, TPP1
